Relations of Homo sapiens LAG3 in curated interaction databases, through Pathway Commons

LAG3 interacts with ADGRV1 (BioGRID) [PMID 33961781]; C1QL1 (BioGRID) [PMID 33961781]; CD3E (HPRD) [PMID 9780176]; CEBPZ (HPRD) [PMID 11592063]; CELSR1 (BioGRID) [PMID 33961781]; CELSR2 (BioGRID) [PMID 33961781]; CENPJ (HPRD) [PMID 11592063]; FAT1 (BioGRID) [PMID 33961781]; FBXO11 (BioGRID) [PMID 33961781]; FBXO2 (BioGRID) [PMID 33961781]; FGL1 (IntAct) [PMID 30580966]; FREM2 (BioGRID) [PMID 33961781]; HLA-DPA1 (BioGRID) [PMID 33961781]; ITIH2 (BioGRID) [PMID 33961781]; PCDH20 (BioGRID) [PMID 33961781]; PCDH7 (BioGRID) [PMID 33961781]; SNX18 (BioGRID) [PMID 33961781].